negative regulation of membrane permeability
Sus scrofa, Gene Ontology annotations

Any process that stops, prevents or reduces the frequency, rate or extent of the passage or uptake of molecules by a membrane.

Identifier: GO:1905709
Parent terms: is a regulation of membrane permeability
Child terms with annotated genes: negative regulation of mitochondrial membrane permeability (6)
Aspect: biological process
Evidence codes: IEA electronic annotation

Genes annotated directly (2):
- HEG1 (heart development protein with EGF like domains 1): involved in, IEA
- RASIP1 (Ras interacting protein 1): involved in, IEA

Further genes annotated to more specific terms (6):
BOK CKMT1A MPV17L SLC25A5 SLC35F6 TMEM14A
